polyol metabolic process (GO:0019751)
Drosophila melanogaster, FlyEnrichr library GO Biological Process 2018

Set type: genes annotated to a Gene Ontology biological process

Genes (9):
CG17027 Gbp1 CG9391 CG17029 CG17026 CG17028 Aps CG9389 l(1)G0196
